Organism: Homo sapiens
Source: Rat Genome Database disease ontology annotations
Evidence codes: EXP inferred from experiment; IAGP association of genotype and phenotype; ISS sequence or structural similarity

Genes annotated directly (2):
- PTEN (phosphatase and tensin homolog): EXP from CTD PMID:15805158; IAGP from ClinVar; IAGP from OMIM; 31 more
- WDFY3 (WD repeat and FYVE domain containing 3): IAGP from ClinVar PMID:32720330

Disease: macrocephaly-autism syndrome
A syndrome characterized by macrocephaly, facial phenotypes including square outline with frontal bossing, 'dished-out' midface, biparietal narrowing, and long philtrum, developmental delay and autism that has material basis in heterozygous mutation in the PTEN gene on chromosome 10q23.
Identifier: DOID:0060867
Synonyms: autism spectrum disorder (ASD) with macrocephaly; autism spectrum disorder and macrocephaly; macrocephaly-intellectual disability-autism syndrome
Parent terms: is a autosomal dominant disease; is a autistic disorder; is a syndrome; is a Facies; is a Macrocephaly
